fumarate reductase (NADH) activity
Schizosaccharomyces pombe, Gene Ontology annotations

Catalysis of the reaction: NAD+ + succinate = fumarate + H+ + NADH.

Identifier: GO:0016156
Parent terms: is a succinate dehydrogenase activity; is a oxidoreductase activity, acting on the CH-CH group of donors, NAD or NADP as acceptor
Aspect: molecular function
Evidence codes: IBA biological aspect of ancestor; IEA electronic annotation

Genes annotated directly (1):
- osm1 (fumerate reductase): enables, IEA; IBA
